Organism: Homo sapiens
Source: DGIdb

Targets (6):
- CA4 (carbonic anhydrase 4): TEND, TdgClinicalTrial
- SLC12A3 (solute carrier family 12 member 3): inhibitor; ChEMBL
- SLC12A1 (solute carrier family 12 member 1): TEND, TTD, TdgClinicalTrial
- CA1 (carbonic anhydrase 1): TEND, TdgClinicalTrial
- KCNMA1 (potassium calcium-activated channel subfamily M alpha 1): TEND, TdgClinicalTrial
- CA2 (carbonic anhydrase 2): TEND, TdgClinicalTrial

Compound: TRICHLORMETHIAZIDE
